Set: RET signaling
Species: Homo sapiens
Database: Harmonizome dataset Reactome Pathways 2024
Link: https://reactome.org/PathwayBrowser/#/R-HSA-8853659
Set type: pathway
Association: protein-pathway associations from curated pathways
Measurement: association by literature curation

Genes (41):
ARTN DOK1 DOK2 DOK4 DOK5 DOK6 FRS2 GAB1 GAB2 GDNF GFRA1 GFRA2 GFRA3 GFRA4 GRB10 GRB2 GRB7 IRS2 MAPK7 NRTN PDLIM7 PIK3CA PIK3CB PIK3CD PIK3R1
PIK3R2 PIK3R3 PLCG1 PRKACA PRKACB PRKACG PRKCA PSPN PTPN11 RAP1GAP RET SHANK3 SHC1 SHC3 SOS1 SRC
